GO term: 2-hydroxy-6-oxonona-2,4,7-trienedioate hydrolase activity
Species: Escherichia coli K-12
Database: Gene Ontology annotations
Description: Catalysis of the reaction: (2Z,4E,7E)-2-hydroxy-6-oxonona-2,4,7-trienedioate + H2O = (2Z)-2-hydroxypenta-2,4-dienoate + fumarate + H+.
Identifier: GO:0052823
Synonyms: (2E,4Z,7E)-2-hydroxy-6-oxonona-2,4,7-trienedioate fumarylhydrolase activity; 2-hydroxy-6-ketonona-2,4,7-trienedoic acid hydrolase activity
Parent terms: is a hydrolase activity, acting on carbon-carbon bonds, in ketonic substances
Aspect: molecular function
Evidence codes: EXP inferred from experiment; IDA direct assay; IEA electronic annotation

Genes annotated directly (1):
- mhpC (2-hydroxy-6-ketonona-2,4-dienedioate hydrolase): enables, EXP PMID:15663941; IDA PMID:9315862; IEA
